Gene list: Interstitial Macrophage (id:348)
Species: Homo sapiens
Database: Enrichr library HuBMAP ASCT plus B augmented w RNAseq Coexpression
Set type: marker genes of a cell type
Resource: https://hubmapconsortium.github.io/ccf-asct-reporter/

Genes (101):
RNASE6, FGL2, FCGR2C, FCGRT, SERPING1, CCL14, CD14, HK3, CD163, CLEC3B, IGSF21, GJA4, MNDA, GPR34, CD34, FCER1G, TMEM176A, ACVRL1, SCARF1, FCGR3A, SIGLEC7, HCK, TPSAB1, HLA-DRA, TFEC,
SLC40A1, ALDH1A1, C3AR1, CYBB, MS4A4A, CCL8, RAMP3, MAFB, SPI1, CLEC10A, CSF1R, PPARG, CCL18, PTGDS, FGD5, MSR1, TMEM176B, HNMT, MS4A7, LILRB4, LYZ, FCGR2A, CLEC5A, HPGDS, TREM2,
F13A1, PLVAP, PECAM1, C1QC, CMKLR1, PDK4, VWF, MS4A6A, ZNF366, CDH5, PLA2G7, C1QB, CLEC1A, MRC1, GIMAP8, STAB1, CD4, SLCO2B1, C1QA, HBB, VSIG4, CD209, RASSF4, CD36, GIMAP4,
SLAMF8, MS4A14, LYVE1, LILRB5, AIF1, TYROBP, GIMAP5, SIGLEC1, ADORA3, MPEG1, RNASE1, SIGLEC9, MARCO, FOLR2, P2RY13, CD93, TMIGD3, A2M, CYP27A1, ACSM5, ALDH2, LILRB2, FPR3, ADAP2, TLR8,
C2
